Structure: somite 30
Species: Mus musculus
Database: Alliance of Genome Resources curated wild-type expression
Identifier: EMAPA:16636
Parent terms: is a trunk somite; part of trunk paraxial mesenchyme
Aspect: anatomical structure

Genes expressed here (2):
- Hoxd8 (homeobox D8): (TS15, RNA in situ) PMID:11311170
- Pax1 (paired box 1): (TS15, RNA in situ) PMID:7915533
